# Pierpont syndrome

Organism: Homo sapiens
Source: Alliance of Genome Resources disease annotations
Evidence codes: IAGP association of genotype and phenotype; IEA electronic annotation

An autosomal dominant intellectual developmental disorder that is characterized by distinctive facial characteristics, especially when smiling, plantar fat pads, and other limb anomalies and that has material basis in heterozygous mutation in the TBL1XR1 gene on chromosome 3q26.

Associated genes (1):
- TBL1XR1 (TBL1X/Y related 1): implicated via orthology, IEA based on Tbl1xr1 (Mmu) | implicated, IAGP

Identifier: DOID:0081362
Synonyms: Plantar lipomatosis-facial dysmorphism-developmental delay syndrome; Plantar lipomatosis, unusual facies, and developmental delay; Plantar lipomatosis-unusual facies-developmental delay syndrome; PRPTS
Parent terms: is a autosomal dominant intellectual developmental disorder; is a syndrome; is a lipomatosis; is a Facies; is a Developmental Disabilities
